Organism: Sus scrofa
Source: Gene Ontology annotations
Aspect: cellular component
Evidence codes: IEA electronic annotation

Genes annotated directly (2):
- PDE6C (phosphodiesterase 6C): located in, IEA
- PDE6H (phosphodiesterase 6H): located in, IEA

GO term: cone photoreceptor disc membrane
Stack of disc membranes located inside a cone photoreceptor outer segment, and containing densely packed molecules of opsin photoreceptor proteins that traverse the lipid bilayer. Cone disc membranes arise as evaginations of the ciliary membrane during the development of the cone outer segment and remain contiguous with the ciliary membrane.
Identifier: GO:0120201
Parent terms: is a ciliary membrane; is a photoreceptor disc membrane
